Gene list: rnf10
Organism: Homo sapiens
Source: Harmonizome dataset GeneRIF Biological Term Annotations
Set type: biological term
Association: gene-biological term associations from literature-supported statements describing functions of genes
Measurement: association by literature curation
ring finger protein 10. The protein encoded by this gene contains a ring finger motif, which is known to be involved in protein-protein interactions. The specific function of this protein has not yet been determined. EST data suggests the existence of multiple alternatively spliced transcript variants, however, their full length nature is not known. [provided by RefSeq, Jul 2008] (NCBI Entrez Gene Database, 9921)

Genes (5):
CYB5A, DCAF8, MAG, MEOX2, RNF10
